# 2-amino-3,4-dimethylimidazo(4,5-f)quinoline

Organism: Homo sapiens
Source: Harmonizome dataset CTD Gene-Chemical Interactions
Set type: chemical
Association: gene-chemical associations by manual literature curation
Measurement: association by literature curation

An aminoquinoline that has formula C12H12N4. (Chemical Entities of Biological Interest Ontology, CHEBI_82338)

Genes (7):
CYP1A1 HPRT1 POR ORM2 CYP1A2 OAT HRAS

Link: http://ctdbase.org/detail.go?type=chem&acc=C036989
